Organism: Mus musculus
Source: MSigDB 2026.2.Mm, Mammalian Phenotype Ontology

Members (42):
Adgra2, Apaf1, Arhgap11a, Arid1b, Cdk5rap2, Celsr3, Cux2, Dync1h1, Ebf1, Eml1, Fezf1, Fkbp8, Foxg1, Frs2, Gatad2b, Gsx2, Hhex, Htt, Id4, Ift88, Itgb8, Mir592, Nosip, Nr2e1, Pantr2,
Patz1, Pax6, Phgdh, Pibf1, Pikfyve, Prdm15, Psen1, Ranbp1, Robo1, Shh, Sox11, Sptan1, Srrm4, Top2b, Trp53bp2, Vax1, Wdfy3

Set: MP_ABNORMAL_EMBRYONIC_FETAL_SUBVENTRICULAR_ZONE_MORPHOLOGY
any structural anomaly of the transient proliferative population of neurons that expands exponentially during late prenatal development; it is a continuous germinal zone distinct from the ventricular zone that surrounds the brain ventricles
Exact source: MP:0004274
